microRNA set: GO0019674 nad metabolic process
Species: Mus musculus
Database: miEAA, miRWalk GO mature

microRNAs (3):
- mmu-miR-301b-3p
- mmu-miR-24-3p
- mmu-miR-19b-3p
